GO term: CoA-transferase activity
Species: Canis lupus familiaris
Database: Gene Ontology annotations
Description: Catalysis of the transfer of a coenzyme A (CoA) group from one compound (donor) to another (acceptor).
Identifier: GO:0008410
Parent terms: is a transferase activity, transferring sulphur-containing groups
Child terms with annotated genes: succinyl-CoA:3-oxo-acid CoA-transferase activity (1); propionate CoA-transferase activity (1); succinate-hydroxymethylglutarate CoA-transferase activity (1)
Aspect: molecular function
Evidence codes: IEA electronic annotation

Genes annotated directly (2):
- OXCT1 (3-oxoacid CoA-transferase 1): enables, IEA
- SUGCT (succinyl-CoA:glutarate-CoA transferase): enables, IEA

Further genes annotated to more specific terms (1):
ACSM3
